Organism: Homo sapiens
Source: Enrichr library Rummagene transcription factors
Set type: gene sets mined from supplementary tables of open-access papers
Resource: https://rummagene.com/

Genes (86):
NF2, TGIF1, CDK12, DAZAP1, CDKN1B, B2M, SMAD2, KMT2C, NF1, TGFBR2, ACVR2A, NOTCH1, ARHGAP35, CDKN2A, RBM10, PRRT2, MEN1, ARID1B, MBD6, ZNF750, JAK1, ACVR1B, SOX9, STAG2, EP300,
RNF43, APC, PPM1D, FBXW7, PIK3R1, STK11, NIPBL, MAP2K4, PPP6C, USP28, MSH2, ARID2, MLH1, TSC1, ARID1A, PRKAR1A, CEBPA, BMPR2, ATM, ZMYM3, ASXL2, YLPM1, SETD2, RB1, WT1,
CTCF, PBRM1, RASA1, PTEN, BRCA1, CREBBP, AMER1, FAT1, CDH1, SMARCA4, KDM6A, KDM5C, ZNRF3, NCOR1, MGA, FOXP1, UPF3A, PHF6, ZFP36L2, ASXL1, BAP1, CASP8, KMT2D, TP53, ATRX,
BCOR, VHL, AXIN1, MAX, CDKN1A, BRD7, TCF7L2, RPL22, TET2, RUNX1, SMAD4

Gene set: PMC7877913-elife-59629-supp1.xlsx-CG SSI2SD rNSM 0 125-MAR List 88 Out Of 221 IRF1
Study: PMC7877913
